Organism: Homo sapiens
Source: Harmonizome
Chemical-gene interactions curated from literature

## iron(III)-ascorbic acid complex
Genes: KCNH2

## chebulinic acid
A tannin that has formula C41H32O27. (Chemical Entities of Biological Interest Ontology, CHEBI_3584)
Genes: ACHE, GYPA

## 4-amino-5-hexynoic acid
Genes: ABAT

## tertiary-amyl methyl ether
Genes: CYP2A6

## methionylmethylsulfonium chloride
Genes: ATF2

## 2-amino-4-hydroxy-6-formylpteridine
Genes: BID, CASP3, CASP8, CYCS, PRKCD

## 8-hydroxyeicosatetraenoic acid
Genes: IL10, IL12B, PPARA, PPARD

## N2 Dental Cement
Genes: PTGS2, TNFSF11

## N,N-dimethyl-2-(2-amino-4-cyanophenylthio)benzylamine
Genes: SLC6A4

## (4-amino-1,4-dihydro-3-(2-pyridyl)-5-thioxo-1,2,4-triazole)copper(II)
Genes: ATF4, EIF2AK3, EIF2S1

## 1-(3',4'-dichloro-2-fluoro(1,1'-biphenyl)-4-yl)cyclopropanecarboxylic acid
Genes: APP, PTGS1

## 7-(2-aminopyrimidin-5-yl)-1-((1-cyclopropyl-2,2,2-trifluoroethyl)amino)-5H-pyrido(4,3-b)indole-4-carboxamide
Genes: JAK2

## 2-(4-((dimethylamino)carbonyl)-3-fluorophenyl)-alpha,alpha-dimethyl-N-1,3,4-thiadiazol-2-yl-5H-(1)benzopyrano(2,3-b)pyridin-5-acetamide
Genes: CXCL8, IL1B, TNF

## 7-hydroxy-N-(1-((4-(3-hydroxyphenyl)-3,4-dimethylpiperidin-1-yl)methyl)-2-methylbutyl)-1,2,3,4-tetrahydroisoquinoline-3-carboxamide dihydrochloride
Genes: OPRK1

## N-acetyl-S-geranylgeranyl-cysteine
Genes: FBXO32

## difructose anhydride III
Genes: CLDN1

## ferric sulfate
Genes: ACO1, GOT1, GPT, HIF1A

## Adrenal Cortex Hormones
Any of a class of steroid hormones that are produced in the adrenal cortex. (Chemical Entities of Biological Interest Ontology, CHEBI_36699)
Genes: ALPL, HSD11B2, IL3, IL5, IL5RA, POMC

## N-(4-(4-(3-aminocarbonyl-phenyl)-piperazin-1-yl)-butyl)-4-bromo-benzamide
Genes: DRD3, HTR1A

## polyestradiol phosphate
Genes: CRP

## 5-(4-(2-(2-ethyl-4-methyl-6-oxo-1,6-dihydro-1-pyrimidinyl)ethoxy)phenylmethyl)thiazolidine-2,4-dione
Genes: PPARG

## eleostearic acid
Genes: BCL2, CAT, GADD45A, PPARG, TP53

## ajulemic acid
Genes: IL1B, IL6

## Glucuronic Acid
Genes: AKR1A1

## N-(3-aminopropyl)-N-(1-(5-benzyl-3-methyl-4-oxo-(1,2)thiazolo(5,4-d)pyrimidin-6-yl)-2-methylpropyl)-4-methylbenzamide
Genes: ALOX5, CASP3, KIF11, SSTR1

## Adenovirus E1A Proteins
Genes: ERBB2, RB1

## 4-amino-1-(6-chloro-2-pyridyl)piperidine hydrochloride
Genes: PPP1R1B

## 2-selenium-bridged beta-cyclodextrin
Genes: BCL2

## iron protoporphyrin IX
Genes: CASP3, HMOX1, MAPK1, MAPK3

## glutathione glycylethyl ester
Genes: HIF1A


Collection: CTD Gene-Chemical Interactions
